GO term: regulation of intrinsic apoptotic signaling pathway in response to DNA damage by p53 class mediator
Species: Mus musculus
Database: Gene Ontology annotations
Description: Any process that modulates the frequency, rate or extent of intrinsic apoptotic signaling pathway in response to DNA damage by p53 class mediator.
Identifier: GO:1902165
Parent terms: is a regulation of intrinsic apoptotic signaling pathway in response to DNA damage; is a regulation of intrinsic apoptotic signaling pathway by p53 class mediator
Regulates: regulates intrinsic apoptotic signaling pathway in response to DNA damage by p53 class mediator
Child terms with annotated genes: negative regulation of intrinsic apoptotic signaling pathway in response to DNA damage by p53 class mediator (12); positive regulation of intrinsic apoptotic signaling pathway in response to DNA damage by p53 class mediator (4)
Aspect: biological process
Evidence codes: IMP mutant phenotype

Genes annotated directly (1):
- Hnrnpk (heterogeneous nuclear ribonucleoprotein K): acts upstream of or within, IMP PMID:20673990

Further genes annotated to more specific terms (16):
Steap3, Zfp385a, Atad5, Muc1, Kdm1a, Knl1, Cd74, Sirt1, Trp73, Mif, Bcl2l12, Cd44, Triap1, Ell3, Rpl26, Marchf7
